Transcription factor: ZNF485 (zinc finger protein 485)
Species: Homo sapiens
Database: ChEA3 tissue library, circulatory
Content: genes co-expressed with the factor in samples of this tissue

Co-expressed genes (300):
RP3-468K18.6, NPM1P26, SIGLEC11, PAX1, NCCRP1, OR7E59P, CALM2P2, ANKRD18EP, MRO, FNBP1P1, NLRP11, FAM182B, RAET1K, GABRB2, OR7E126P, GRIP1, CHRNG, FRG2B, RP11-334A14.2, LRRIQ3, RTP1, RP3-399J4.4, CTD-2372A4.1, RP11-777F6.3, MTND5P21,
YY1P1, RP11-11M20.2, RSPH14, RP11-207F8.1, RPL7AP64, SLC7A10, RNFT1P2, SLC22A2, PPATP1, RP11-290P14.2, PIGFP1, TPT1P2, HSFY1, RP11-694O4.1, ZNF391, RP11-146F11.2, PPP1R14D, GDI2P1, MFSD1P1, HMGN1P35, RP11-574M7.2, VIM2P, OR13I1P, CTD-2651B20.4, CTD-2501B8.1,
TNFRSF17, ACTL11P, RP11-64C12.3, SLC22A11, BAG4, PMCHL2, ALPP, GARIN2, ANKRD30BP2, MYADML, CTD-2349B8.1, ZC2HC1C, SPATA21, GOLGA6L1, CTD-2299E8.1, HSPB1P1, SIAH3, CALN1, CBFB, SALL3, SNTG2, RPL5P6, XPOTP1, PIPOX, KCNRG,
PBOV1, CRX, KIAA1210, ABCC13, RD3, ATF4P4, RAET1E, RBM45, WDR43, SLC47A2, HNRNPCP1, DYNLT2, RP11-123C21.2, GRIA4, SLC30A8, PRORY, NUCLEOLINP1, ADAM5, ANKRD22, BEND3, RIOX1, AC093698.1, RP11-835E18.4, AC105339.1, MAK16,
RADIL, RNF223, ARK2N, ZNG1F, PMCHL1, TTC21A, POM121B, UGT2B11, YWHAEP5, TPI1P1, MRLN, ME2, CYP4F3, HMGN1P10, FAM3B, SCN2B, ZNF35, GALNT13, RP11-809N15.3, PSMD10P2, GNAZ, AC005752.10, CFAP263, MCTS2, RP11-113C12.2,
FMO1, BNIPL, H4C15, RP11-362F19.2, GON4L, EIF2S3B, CNGB1, LRRC37A, GOLGA6L7, RPL12P1, BMS1P8, TMPRSS11B, LURAP1, LIX1, RP1L1, PLA2G4B, RP11-329N22.2, DFFB, DAQB-143M3.10, RP11-177B4.1, PAX9, ALOX12P2, GTF2IRD2P1, ARHGAP32, RPL7P41,
RP11-717K11.2, CPLX4, CTD-3020H12.3, PRR20FP, RP11-1292F20.1, RP11-165D20.1, RP11-19P22.3, RP11-296L20.1, RP11-441G8.1, RP11-529I21.2, TSPY14P, TSPY25P, NYAP2, C9orf153, RP11-707M1.9, SERPINA13P, NIM1K, AC011155.1, NABP1, CLUHP3, LGALS14, EFNA5, RP11-12D5.4, NLRP8, RP11-536P16.3,
RFPL4AP3, RP11-252C24.2, ALOX15, LA16C-3G11.7, AC074141.3, OR4H6P, ZNF169, FAM221B, RP11-698E18.1, ZNF227, RP11-812E19.9, SLC5A4P1, PRIM2, CH17-60O17.11, IGHVII-44-2D, GU182351.10, SOX11, BTBD7P1, STAR, OR11L1, RRP15, SEZ6, DUXAP7, FABP7, C16orf89,
LRAT, POLR2D, TMC5, AC092580.2, PLA2G2D, DR1, RP11-61N20.3, RPL9P18, BX072566.1, ELOVL4, RP11-52B19.10, ZC3H11B, ZNG1C, AC000111.5, LIN28A, SLC30A7, BNIP3P17, PRTG, LAMC3, DTD2, UBE2W, RUNDC3A, RAD54L2, FAM184B, ZSCAN22,
FGF8, ZSCAN4, CLEC3A, MARVELD2, ZNF716, SP100, MTHFSD, NANP, AC005086.2, FTLP10, SHH, SRPK3, PEX12, TIPIN, OR9Q2, ZCCHC7, CYP2B6, ACP7, CGAS, TEDDM1, SENP5, S1PR2, SLC25A32, TMEM163, PSMD12,
RPE, SERPINB10, HNRNPDP2, DMC1, CSTF1, STEEP1, TRAM1L1, NPM1P40, ZBTB3, RUMY4, AC015688.3, CCDC162P, ATAD3C, AC005281.1, ATP8A2, WDR12, PRPS2, FER1L5, RP11-473P24.2, OLAH, RND2, VENTXP4, SLC15A1, MED17, MTCO2P8,
RP11-38O23.4, ABL2, PSPN, FAM74A4, FAM197Y1P, IGLV3-24, MRPL57P1, PHKG1P4, ELOCP11, ELOCP16, FABP5P3, OR51A1P, RP11-160K17.1, RP11-407N17.2, METTL16, RPL5P23, RP3-499B10.3, EYA1, TTPA, CABP2, IGHV3-47, RP11-613H2.2, CTD-2324A24.2, RP11-628J14.1, MTND4P1
